microRNA set: early endosome to late endosome transport (GO:0045022)
Species: Homo sapiens
Database: miEAA, GO Annotations indirect mature

microRNAs (519):
hsa-miR-4781-3p, hsa-miR-4531, hsa-miR-6511a-5p, hsa-miR-34a-5p, hsa-miR-6836-3p, hsa-miR-548g-5p, hsa-miR-19b-3p, hsa-miR-520g-3p, hsa-miR-4770, hsa-miR-4309, hsa-miR-5692a, hsa-miR-454-3p, hsa-miR-2278, hsa-miR-4505, hsa-miR-3147, hsa-miR-676-3p, hsa-let-7e-3p, hsa-miR-124-5p, hsa-miR-17-5p, hsa-miR-548aq-3p, hsa-miR-4322, hsa-miR-513c-5p, hsa-miR-6499-3p, hsa-miR-1234-3p, hsa-miR-548aj-5p,
hsa-miR-3202, hsa-miR-181a-5p, hsa-miR-498-5p, hsa-miR-520h, hsa-miR-3683, hsa-miR-93-5p, hsa-miR-301b-3p, hsa-miR-5579-5p, hsa-miR-1260b, hsa-miR-3649, hsa-miR-9-5p, hsa-miR-770-5p, hsa-miR-372-3p, hsa-miR-510-3p, hsa-miR-665, hsa-miR-330-3p, hsa-miR-181a-3p, hsa-miR-452-5p, hsa-miR-20a-5p, hsa-miR-744-5p, hsa-miR-548ae-3p, hsa-miR-6790-3p, hsa-miR-302e, hsa-miR-371b-5p, hsa-miR-424-5p,
hsa-miR-5586-5p, hsa-miR-526a-5p, hsa-miR-1289, hsa-miR-548ah-3p, hsa-miR-7158-3p, hsa-miR-299-3p, hsa-miR-183-5p, hsa-miR-4719, hsa-miR-30b-5p, hsa-miR-101-3p, hsa-miR-6129, hsa-miR-6792-3p, hsa-miR-6770-5p, hsa-miR-6759-3p, hsa-miR-4296, hsa-miR-7850-5p, hsa-miR-6817-3p, hsa-miR-7114-5p, hsa-miR-4691-3p, hsa-miR-4685-5p, hsa-miR-1268b, hsa-miR-6832-5p, hsa-miR-6506-5p, hsa-miR-764, hsa-miR-892c-3p,
hsa-miR-8068, hsa-miR-556-5p, hsa-miR-1827, hsa-miR-514a-5p, hsa-miR-4722-5p, hsa-miR-3612, hsa-miR-548aj-3p, hsa-miR-6867-5p, hsa-miR-4639-3p, hsa-miR-103a-3p, hsa-miR-497-5p, hsa-miR-6809-3p, hsa-miR-6797-5p, hsa-miR-195-5p, hsa-miR-4753-3p, hsa-miR-518c-5p, hsa-miR-629-5p, hsa-miR-4256, hsa-miR-2355-3p, hsa-miR-519c-5p, hsa-miR-5590-5p, hsa-miR-93-3p, hsa-miR-4327, hsa-miR-548x-5p, hsa-miR-4796-3p,
hsa-miR-4646-5p, hsa-miR-6749-3p, hsa-miR-548m, hsa-miR-3178, hsa-miR-6853-5p, hsa-miR-3155b, hsa-miR-1909-3p, hsa-miR-2115-5p, hsa-miR-139-5p, hsa-miR-502-3p, hsa-miR-3148, hsa-miR-8071, hsa-miR-518e-5p, hsa-miR-3529-3p, hsa-miR-6837-5p, hsa-miR-6785-5p, hsa-miR-6771-3p, hsa-miR-6882-3p, hsa-miR-548ah-5p, hsa-miR-3661, hsa-miR-190a-3p, hsa-miR-4684-5p, hsa-miR-545-3p, hsa-miR-6794-3p, hsa-miR-6811-3p,
hsa-miR-153-5p, hsa-miR-3198, hsa-miR-935, hsa-miR-32-5p, hsa-miR-518f-5p, hsa-miR-548c-3p, hsa-miR-548j-3p, hsa-miR-615-3p, hsa-miR-6759-5p, hsa-miR-6515-3p, hsa-miR-8070, hsa-miR-4676-3p, hsa-miR-3152-3p, hsa-miR-541-5p, hsa-miR-5089-5p, hsa-miR-130b-5p, hsa-miR-520a-3p, hsa-miR-4739, hsa-miR-6741-3p, hsa-miR-4272, hsa-miR-124-3p, hsa-miR-3119, hsa-miR-199a-5p, hsa-miR-4437, hsa-miR-3685,
hsa-miR-6127, hsa-miR-3120-3p, hsa-miR-761, hsa-miR-6884-5p, hsa-miR-5087, hsa-miR-3714, hsa-miR-101-5p, hsa-miR-4764-3p, hsa-miR-6839-5p, hsa-miR-512-3p, hsa-miR-142-3p, hsa-miR-4435, hsa-miR-4453, hsa-miR-3165, hsa-miR-2052, hsa-miR-1468-3p, hsa-miR-96-5p, hsa-miR-588, hsa-miR-150-5p, hsa-miR-26a-5p, hsa-miR-5787, hsa-miR-1910-3p, hsa-miR-1321, hsa-miR-4712-5p, hsa-miR-1249-5p,
hsa-miR-6792-5p, hsa-miR-4519, hsa-miR-30e-5p, hsa-miR-181b-5p, hsa-miR-4750-3p, hsa-miR-6835-5p, hsa-miR-519a-3p, hsa-miR-4510, hsa-miR-4305, hsa-miR-6821-3p, hsa-miR-3978, hsa-miR-7-5p, hsa-miR-1236-3p, hsa-miR-6739-5p, hsa-miR-548f-5p, hsa-miR-4802-3p, hsa-miR-4731-5p, hsa-miR-18a-5p, hsa-miR-3155a, hsa-miR-128-3p, hsa-miR-3157-5p, hsa-miR-4790-3p, hsa-miR-5011-5p, hsa-miR-148a-3p, hsa-miR-5580-5p,
hsa-miR-2467-3p, hsa-miR-4709-3p, hsa-miR-3927-5p, hsa-miR-15a-5p, hsa-miR-29b-1-5p, hsa-miR-192-5p, hsa-miR-503-5p, hsa-miR-4701-5p, hsa-miR-522-5p, hsa-miR-5703, hsa-miR-7107-5p, hsa-miR-6764-5p, hsa-miR-20b-5p, hsa-miR-216b-5p, hsa-miR-4691-5p, hsa-miR-6833-3p, hsa-miR-3675-3p, hsa-miR-324-3p, hsa-miR-373-3p, hsa-miR-4649-3p, hsa-miR-510-5p, hsa-miR-1245a, hsa-miR-1273c, hsa-miR-7160-5p, hsa-miR-4772-3p,
hsa-miR-7977, hsa-miR-6514-5p, hsa-miR-6730-5p, hsa-miR-6088, hsa-miR-4534, hsa-miR-411-5p, hsa-miR-6893-5p, hsa-miR-6799-5p, hsa-miR-15b-5p, hsa-miR-663b, hsa-miR-509-3p, hsa-miR-143-3p, hsa-miR-3663-5p, hsa-miR-3619-5p, hsa-miR-125a-3p, hsa-miR-7705, hsa-miR-616-5p, hsa-miR-5693, hsa-miR-3934-5p, hsa-miR-500b-3p, hsa-miR-513b-3p, hsa-miR-6079, hsa-miR-4662a-5p, hsa-miR-3664-3p, hsa-miR-640,
hsa-miR-6501-3p, hsa-miR-106a-5p, hsa-miR-6838-5p, hsa-miR-584-5p, hsa-miR-4769-3p, hsa-miR-574-5p, hsa-miR-15b-3p, hsa-miR-501-3p, hsa-miR-520d-3p, hsa-miR-4284, hsa-miR-4478, hsa-miR-6513-3p, hsa-miR-1277-5p, hsa-miR-4779, hsa-miR-4455, hsa-miR-6817-5p, hsa-miR-17-3p, hsa-miR-330-5p, hsa-miR-4695-5p, hsa-miR-30d-5p, hsa-miR-4516, hsa-miR-3664-5p, hsa-miR-4755-3p, hsa-miR-129-5p, hsa-miR-181d-5p,
hsa-miR-216a-5p, hsa-miR-520c-3p, hsa-miR-214-3p, hsa-miR-3923, hsa-miR-6848-3p, hsa-miR-2681-5p, hsa-miR-520e-3p, hsa-miR-4708-5p, hsa-miR-331-3p, hsa-miR-500a-3p, hsa-miR-3192-5p, hsa-miR-1290, hsa-miR-4533, hsa-miR-6890-3p, hsa-miR-6806-5p, hsa-miR-4699-5p, hsa-miR-302c-3p, hsa-miR-384, hsa-miR-484, hsa-miR-373-5p, hsa-miR-5589-5p, hsa-miR-6082, hsa-miR-6124, hsa-miR-107, hsa-miR-337-3p,
hsa-miR-375-3p, hsa-miR-5585-5p, hsa-miR-6747-3p, hsa-miR-6791-3p, hsa-miR-940, hsa-miR-6793-5p, hsa-miR-301a-3p, hsa-miR-2113, hsa-miR-548x-3p, hsa-miR-7110-3p, hsa-miR-485-5p, hsa-miR-6514-3p, hsa-miR-1224-3p, hsa-miR-4530, hsa-miR-6883-5p, hsa-miR-1306-5p, hsa-miR-501-5p, hsa-miR-6847-3p, hsa-miR-3153, hsa-miR-3149, hsa-miR-6728-5p, hsa-miR-25-5p, hsa-miR-202-5p, hsa-miR-6131, hsa-miR-132-3p,
hsa-miR-30a-5p, hsa-miR-4756-5p, hsa-miR-1273h-5p, hsa-miR-548n, hsa-miR-33a-5p, hsa-miR-3160-5p, hsa-miR-6758-3p, hsa-miR-1304-3p, hsa-miR-578, hsa-miR-3163, hsa-miR-6513-5p, hsa-miR-500a-5p, hsa-miR-6779-5p, hsa-miR-4433a-3p, hsa-miR-27b-5p, hsa-miR-450b-3p, hsa-miR-204-3p, hsa-miR-92a-3p, hsa-miR-519b-3p, hsa-miR-1292-3p, hsa-miR-92b-3p, hsa-miR-212-3p, hsa-miR-767-5p, hsa-miR-512-5p, hsa-miR-152-3p,
hsa-miR-548l, hsa-miR-4295, hsa-miR-4452, hsa-let-7d-3p, hsa-miR-6873-3p, hsa-miR-541-3p, hsa-miR-760, hsa-miR-6880-5p, hsa-miR-302a-3p, hsa-miR-6830-5p, hsa-miR-3650, hsa-miR-3609, hsa-miR-1-3p, hsa-miR-5583-3p, hsa-miR-363-3p, hsa-miR-1247-3p, hsa-miR-26b-5p, hsa-miR-140-5p, hsa-miR-221-3p, hsa-miR-371a-5p, hsa-miR-130b-3p, hsa-miR-203b-3p, hsa-miR-651-3p, hsa-miR-100-5p, hsa-miR-218-2-3p,
hsa-miR-106b-5p, hsa-miR-1250-3p, hsa-miR-6891-5p, hsa-miR-367-3p, hsa-miR-24-3p, hsa-miR-619-5p, hsa-miR-4425, hsa-miR-6893-3p, hsa-miR-585-5p, hsa-miR-8055, hsa-miR-7106-5p, hsa-miR-769-3p, hsa-miR-519a-5p, hsa-miR-4768-5p, hsa-miR-378j, hsa-miR-4503, hsa-miR-6875-3p, hsa-miR-514b-5p, hsa-miR-548aw, hsa-miR-16-5p, hsa-miR-4728-5p, hsa-miR-4680-5p, hsa-miR-605-3p, hsa-miR-7108-5p, hsa-let-7b-5p,
hsa-miR-5681a, hsa-miR-3136-3p, hsa-miR-3929, hsa-miR-6844, hsa-miR-6778-3p, hsa-miR-30a-3p, hsa-miR-1226-3p, hsa-miR-4265, hsa-miR-1915-3p, hsa-miR-488-3p, hsa-miR-3689b-3p, hsa-miR-183-3p, hsa-miR-3167, hsa-miR-758-5p, hsa-miR-5001-3p, hsa-miR-5004-3p, hsa-miR-6807-5p, hsa-miR-4666a-3p, hsa-miR-383-3p, hsa-miR-134-3p, hsa-miR-554, hsa-miR-650, hsa-miR-302f, hsa-miR-8079, hsa-miR-302b-3p,
hsa-miR-4762-5p, hsa-miR-4538, hsa-miR-6881-5p, hsa-miR-4635, hsa-miR-876-5p, hsa-miR-518d-5p, hsa-miR-4294, hsa-miR-4638-5p, hsa-miR-4537, hsa-miR-6808-5p, hsa-miR-711, hsa-miR-631, hsa-miR-302d-3p, hsa-miR-518a-5p, hsa-miR-8082, hsa-miR-6510-5p, hsa-miR-5682, hsa-miR-1268a, hsa-miR-577, hsa-miR-214-5p, hsa-miR-548am-3p, hsa-miR-6843-3p, hsa-miR-548s, hsa-miR-149-3p, hsa-miR-219b-3p,
hsa-miR-451a, hsa-miR-98-5p, hsa-miR-3187-3p, hsa-miR-519d-3p, hsa-miR-218-5p, hsa-miR-4782-5p, hsa-miR-548e-5p, hsa-miR-6733-5p, hsa-miR-3666, hsa-miR-3689a-3p, hsa-miR-186-3p, hsa-miR-548p, hsa-miR-4653-3p, hsa-miR-370-3p, hsa-miR-1307-3p, hsa-miR-6722-3p, hsa-miR-1253, hsa-miR-4783-3p, hsa-miR-6783-5p, hsa-miR-7155-3p, hsa-miR-7849-3p, hsa-miR-5706, hsa-miR-671-3p, hsa-miR-561-5p, hsa-miR-335-5p,
hsa-miR-6780a-5p, hsa-miR-4662a-3p, hsa-miR-4314, hsa-miR-4486, hsa-miR-181c-5p, hsa-miR-4468, hsa-miR-6748-5p, hsa-miR-6815-3p, hsa-miR-326, hsa-miR-4320, hsa-miR-520b-3p, hsa-miR-19a-3p, hsa-miR-4508, hsa-miR-3689c, hsa-miR-3124-5p, hsa-miR-527, hsa-miR-30b-3p, hsa-miR-526b-3p, hsa-miR-4434, hsa-miR-130a-3p, hsa-miR-6829-3p, hsa-miR-4777-5p, hsa-miR-378a-5p, hsa-miR-659-3p, hsa-miR-149-5p,
hsa-miR-372-5p, hsa-miR-519c-3p, hsa-miR-520c-5p, hsa-miR-30c-5p, hsa-miR-6787-3p, hsa-miR-4768-3p, hsa-miR-526b-5p, hsa-miR-489-3p, hsa-miR-3173-3p, hsa-miR-29b-2-5p, hsa-miR-6130, hsa-miR-25-3p, hsa-miR-523-5p, hsa-miR-3613-3p, hsa-miR-376b-3p, hsa-miR-519b-5p, hsa-miR-3614-3p, hsa-miR-4648, hsa-miR-6133
